Gene list: PMC3142564__F1
Species: Homo sapiens
Database: Harmonizome dataset PFOCR Pathway Figure Associations 2023
Description: Targeting the phosphoinositide 3-kinase (PI3K) pathway in cancer (Pathway Figure Optical Character Recognition, )
Study: PMC3142564
Link: https://pfocr.wikipathways.org/figures/PMC3142564__F1.html
Set type: pathway

Genes (8):
- GSK3B (glycogen synthase kinase 3 beta)
- PTEN (phosphatase and tensin homolog)
- BAD (BCL2 associated agonist of cell death)
- PDK1 (pyruvate dehydrogenase kinase 1)
- LPA (lipoprotein(a))
- RAC1 (Rac family small GTPase 1)
- MDM2 (MDM2 proto-oncogene)
- MTOR (mechanistic target of rapamycin kinase)
